Relations of Homo sapiens RRP12 in curated interaction databases, through Pathway Commons

RRP12 interacts with AATF (BioGRID) [PMID 31363146]; ABCE1 (BioGRID) [PMID 25659154]; ABT1 (BioGRID) [PMID 33961781]; ACE2 (BioGRID) [PMID 36057605]; ADARB1 (BioGRID) [PMID 33961781]; ANLN (BioGRID) [PMID 31586073]; AP2M1 (IntAct/BioGRID) [PMID 12421765]; APEX1 (BioGRID) [PMID 34079125]; ATG16L1 (BioGRID) [PMID 30196744]; ATP1A1 (BioGRID) [PMID 35681168]; AURKAIP1 (IntAct/BioGRID) [PMID 29568061]; AURKB (IntAct/BioGRID) [PMID 29568061]; AXL (IntAct/BioGRID) [PMID 35384245]; BAP1 (BioGRID) [PMID 35446349]; BCR (IntAct/BioGRID) [PMID 32707033]; BET1 (IntAct/BioGRID) [PMID 29568061]; BIRC3 (BioGRID) [PMID 30948266]; BMI1 (IntAct/BioGRID) [PMID 24457600, 34316702]; BRD4 (BioGRID) [PMID 30554943]; BRD7 (BioGRID) [PMID 30940648]; BRIX1 (BioGRID) [PMID 26344197]; BYSL (IntAct/BioGRID) [PMID 26186194, 28514442, 33961781, 35271311]; CAND1 (IntAct/BioGRID) [PMID 21145461]; CANX (IntAct/BioGRID) [PMID 29568061]; CAV1 (BioGRID) [PMID 34079125].
RRP12 interacts with CBX6 (BioGRID) [PMID 33961781]; CCNF (BioGRID) [PMID 36114006]; CDC14B (IntAct/BioGRID) [PMID 27880917]; CEBPZ (BioGRID) [PMID 24981860]; CENPA (BioGRID) [PMID 34079125]; CFTR (IntAct) [PMID 36012204]; CHCHD1 (BioGRID) [PMID 32877691]; CHCHD10 (IntAct/BioGRID) [PMID 28514442]; CHCHD2 (BioGRID) [PMID 33961781]; CHD3 (BioGRID) [PMID 28977666]; CHD4 (BioGRID) [PMID 28977666]; CHMP4C (BioGRID) [PMID 31586073]; CIT (BioGRID) [PMID 31586073]; CLEC16A (BioGRID) [PMID 36538041]; COIL (BioGRID) [PMID 34079125]; COPS5 (IntAct/BioGRID) [PMID 21145461]; COPS6 (IntAct/BioGRID) [PMID 21145461]; COX15 (IntAct/BioGRID) [PMID 29128334]; COX8A (BioGRID) [PMID 34079125]; CSNK2A1 (IntAct/BioGRID) [PMID 22113938]; CUL1 (IntAct/BioGRID) [PMID 21145461]; CUL3 (IntAct/BioGRID) [PMID 21145461, 35563538]; CUL7 (BioGRID) [PMID 24711643]; DDRGK1 (BioGRID) [PMID 32160526, 32807901]; DDX21 (BioGRID) [PMID 33961781].
RRP12 interacts with DDX23 (BioGRID) [PMID 34079125]; DDX24 (BioGRID) [PMID 26344197]; DDX56 (IntAct/BioGRID) [PMID 17353931]; DHX40 (BioGRID) [PMID 34079125]; DNAJB6 (BioGRID) [PMID 33957083]; DNAJC17 (BioGRID) [PMID 33957083]; DNAJC8 (BioGRID) [PMID 33957083]; DNAJC9 (BioGRID) [PMID 33957083]; DOT1L (BioGRID) [PMID 35850772]; ECT2 (BioGRID) [PMID 31586073]; EEA1 (IntAct/BioGRID) [PMID 29568061]; EED (BioGRID) [PMID 24457600]; EFTUD2 (BioGRID) [PMID 28515276]; EIF2A (BioGRID) [PMID 26344197]; EIF5B (BioGRID) [PMID 26344197]; EPHA1 (IntAct/BioGRID) [PMID 35384245]; ESR1 (IntAct/BioGRID) [PMID 21182205, 31527615]; ESR2 (IntAct) [PMID 21182203]; FANCD2 (BioGRID) [PMID 31180492]; FBL (IntAct/BioGRID) [PMID 29568061, 34079125]; FGF3 (IntAct/BioGRID) [PMID 28514442]; FGF8 (IntAct/BioGRID) [PMID 28514442]; FGFBP1 (BioGRID) [PMID 33961781]; FLT3 (IntAct/BioGRID) [PMID 35384245]; FMR1 (IntAct) [PMID 32525608].
RRP12 interacts with FMR1NB (IntAct/BioGRID) [PMID 26186194, 28514442]; FOS (IntAct) [PMID 20195357]; GNL2 (BioGRID) [PMID 24981860]; GOLGA2 (IntAct/BioGRID) [PMID 29568061]; GPATCH4 (IntAct/BioGRID) [PMID 28514442, 33961781]; GRB7 (BioGRID) [PMID 34718347]; GRSF1 (BioGRID) [PMID 32877691]; H1-1 (IntAct/BioGRID) [PMID 26186194, 28514442, 33961781]; H1-10 (BioGRID) [PMID 26344197]; H1-2 (BioGRID) [PMID 33961781]; H1-4 (IntAct/BioGRID) [PMID 28514442, 33961781]; H1-5 (BioGRID) [PMID 33961781]; H1-6 (IntAct/BioGRID) [PMID 28514442, 33961781]; H1-7 (BioGRID) [PMID 33961781]; H2AB2 (BioGRID) [PMID 33961781]; H2AB3 (BioGRID) [PMID 33961781]; H2AC11 (BioGRID) [PMID 33961781]; H2AC13 (BioGRID) [PMID 33961781]; H2AC15 (BioGRID) [PMID 33961781]; H2AC16 (BioGRID) [PMID 33961781]; H2AC17 (BioGRID) [PMID 33961781]; H2AC4 (BioGRID) [PMID 27248496]; H2AC8 (BioGRID) [PMID 27248496]; H2BC26 (BioGRID) [PMID 33961781]; H2BC3 (BioGRID) [PMID 27248496].
RRP12 interacts with H3C1 (IntAct/BioGRID) [PMID 29568061]; H3C10 (IntAct/BioGRID) [PMID 29568061]; H3C11 (IntAct/BioGRID) [PMID 29568061]; H3C12 (IntAct/BioGRID) [PMID 29568061]; H3C2 (IntAct/BioGRID) [PMID 29568061]; H3C3 (IntAct/BioGRID) [PMID 29568061]; H3C4 (IntAct/BioGRID) [PMID 29568061]; H3C6 (IntAct/BioGRID) [PMID 29568061]; H3C7 (IntAct/BioGRID) [PMID 29568061]; H3C8 (IntAct/BioGRID) [PMID 29568061]; H4C1 (BioGRID) [PMID 27248496, 30804502]; H4C11 (BioGRID) [PMID 27248496, 30804502]; H4C12 (BioGRID) [PMID 27248496, 30804502]; H4C13 (BioGRID) [PMID 27248496, 30804502]; H4C14 (BioGRID) [PMID 27248496, 30804502]; H4C15 (BioGRID) [PMID 27248496, 30804502]; H4C16 (BioGRID) [PMID 27248496, 30804502]; H4C2 (BioGRID) [PMID 27248496, 30804502]; H4C3 (BioGRID) [PMID 27248496, 30804502]; H4C4 (BioGRID) [PMID 27248496, 30804502]; H4C5 (BioGRID) [PMID 27248496, 30804502]; H4C6 (BioGRID) [PMID 27248496, 30804502]; H4C8 (BioGRID) [PMID 27248496, 30804502]; H4C9 (BioGRID) [PMID 27248496, 30804502]; HBP1 (BioGRID) [PMID 29911972].
RRP12 interacts with HDAC11 (IntAct/BioGRID) [PMID 23752268]; HDAC6 (BioGRID) [PMID 35676659]; HNRNPU (IntAct/BioGRID) [PMID 26496610, 35271311]; HSPA1A (BioGRID) [PMID 32687490]; HSPA1B (BioGRID) [PMID 32687490]; HSPA7 (BioGRID) [PMID 32687490]; HSPA8 (BioGRID) [PMID 32687490]; IFI16 (IntAct/BioGRID) [PMID 25665578, 25693804]; ILF3 (BioGRID) [PMID 29395067]; INO80B (BioGRID) [PMID 28561026]; JUN (IntAct) [PMID 25609649]; KDF1 (BioGRID) [PMID 32239614]; KIF14 (BioGRID) [PMID 31586073]; KIF23 (BioGRID) [PMID 31586073]; KIF2C (IntAct/BioGRID) [PMID 26496610]; KIFC1 (BioGRID) [PMID 24981860]; KLF15 (IntAct/BioGRID) [PMID 35140242]; KLF16 (IntAct/BioGRID) [PMID 35140242]; KLF4 (IntAct/BioGRID) [PMID 35140242]; KLF8 (IntAct/BioGRID) [PMID 35140242]; KRR1 (BioGRID) [PMID 24981860, 33961781]; LGALS9 (BioGRID) [PMID 31995728]; LGR4 (BioGRID) [PMID 24639526]; LHX2 (IntAct/BioGRID) [PMID 35140242]; LIN28A (IntAct/BioGRID) [PMID 24778252, 33961781, 34816099].
RRP12 interacts with LIN28B (BioGRID) [PMID 33961781]; LMBR1L (BioGRID) [PMID 31073040]; LMNA (BioGRID) [PMID 32344865]; LRRC31 (BioGRID) [PMID 33005030]; LRRC59 (BioGRID) [PMID 32788342]; LRRK2 (IntAct) [PMID 31046837]; MAD2L2 (BioGRID) [PMID 30154076]; MAFB (BioGRID) [PMID 31822558]; MALAT1 (BioGRID) [PMID 28973437]; MAP3K14 (IntAct) [PMID 14743216]; MAST1 (IntAct/BioGRID) [PMID 32707033]; MEN1 (BioGRID) [PMID 35850772]; MNDA (IntAct/BioGRID) [PMID 25665578]; MTREX (BioGRID) [PMID 26344197]; MYC (IntAct/BioGRID) [PMID 29467282, 30415952, 35013218, 35140242, 36424410]; MYCN (BioGRID) [PMID 35013218]; NAA40 (BioGRID) [PMID 33916271]; NANOG (BioGRID) [PMID 26687479]; NEIL1 (BioGRID) [PMID 33961781]; NFX1 (BioGRID) [PMID 31059266]; NIFK (IntAct/BioGRID) [PMID 26344197, 28514442, 33961781, 34079125]; NOC2L (BioGRID) [PMID 26344197]; NOC3L (BioGRID) [PMID 26344197]; NOP53 (BioGRID) [PMID 26344197]; NOP56 (IntAct/BioGRID) [PMID 26496610, 34079125].
RRP12 interacts with NOP58 (BioGRID) [PMID 26344197]; NPM1 (IntAct/BioGRID) [PMID 26496610, 33961781]; NR2C2 (BioGRID) [PMID 30463901]; NTRK1 (BioGRID) [PMID 25921289]; NUP35 (BioGRID) [PMID 32344865]; NXF1 (BioGRID) [PMID 29395067]; OASL (BioGRID) [PMID 33961781]; OBSL1 (BioGRID) [PMID 24711643, 31343991]; PARN (BioGRID) [PMID 29395067]; PARP1 (BioGRID) [PMID 34079125]; PBXIP1 (BioGRID) [PMID 33961781]; PCNA (IntAct) [PMID 26030842]; PDGFB (IntAct/BioGRID) [PMID 28514442]; PES1 (BioGRID) [PMID 25825154]; PHACTR3 (IntAct/BioGRID) [PMID 28330616]; PHF10 (BioGRID) [PMID 35271311]; PIH1D1 (BioGRID) [PMID 28515276]; PLEKHA4 (BioGRID) [PMID 31091453]; PNMA8A (BioGRID) [PMID 33961781]; POLR1E (BioGRID) [PMID 34079125]; POLR1G (BioGRID) [PMID 34079125]; POLR3F (BioGRID) [PMID 22939629]; POMK (IntAct/BioGRID) [PMID 32707033]; POU5F1 (BioGRID) [PMID 26687479]; PRC1 (BioGRID) [PMID 31586073].
RRP12 interacts with PRM2 (BioGRID) [PMID 33961781]; PRMT5 (BioGRID) [PMID 26344197]; PRR11 (IntAct/BioGRID) [PMID 26186194, 28514442, 33961781]; PRR3 (BioGRID) [PMID 33961781]; PSKH1 (IntAct/BioGRID) [PMID 32707033]; PURG (BioGRID) [PMID 33961781]; PYHIN1 (BioGRID) [PMID 28077445]; RAB11A (IntAct/BioGRID) [PMID 29568061]; RAB9A (IntAct/BioGRID) [PMID 29568061]; RARA (BioGRID) [PMID 26496610, 33961781]; RBM19 (BioGRID) [PMID 26344197, 33961781]; RBM28 (BioGRID) [PMID 22939629]; RBM39 (BioGRID) [PMID 28302793, 35271311]; RBM4B (BioGRID) [PMID 33961781]; RBMS2 (BioGRID) [PMID 33961781]; RC3H1 (BioGRID) [PMID 30209976]; RC3H2 (BioGRID) [PMID 30209976]; RECQL4 (BioGRID) [PMID 29229926]; REXO4 (BioGRID) [PMID 24981860]; RHOA (BioGRID) [PMID 31871319]; RHOB (BioGRID) [PMID 31871319]; RIGI (BioGRID) [PMID 32513696]; RND2 (BioGRID) [PMID 31871319]; RNF113A (BioGRID) [PMID 35819319]; RNF2 (BioGRID) [PMID 24457600].
RRP12 interacts with RNF4 (BioGRID) [PMID 29180619]; RPL10 (IntAct/BioGRID) [PMID 26496610]; RPL13 (BioGRID) [PMID 33961781]; RPL15 (BioGRID) [PMID 33961781]; RPL17 (BioGRID) [PMID 33961781]; RPL19 (BioGRID) [PMID 33961781]; RPL23A (BioGRID) [PMID 33961781]; RPL3 (BioGRID) [PMID 26344197, 33961781]; RPL31 (BioGRID) [PMID 33961781, 34079125]; RPL35 (BioGRID) [PMID 33961781]; RPL36AL (BioGRID) [PMID 33961781]; RPL4 (BioGRID) [PMID 33961781]; RPL5 (BioGRID) [PMID 22939629]; RPL6 (BioGRID) [PMID 26186194]; RPL7 (IntAct/BioGRID) [PMID 28514442, 33961781]; RPS10 (BioGRID) [PMID 33961781]; RPS11 (BioGRID) [PMID 35271311]; RPS13 (BioGRID) [PMID 33961781]; RPS14 (IntAct/BioGRID) [PMID 28514442, 33961781]; RPS16 (BioGRID) [PMID 33961781]; RPS19 (BioGRID) [PMID 33961781]; RPS2 (IntAct/BioGRID) [PMID 26186194, 28514442, 33961781]; RPS24 (BioGRID) [PMID 34079125]; RPS3 (BioGRID) [PMID 33961781]; RPS3A (BioGRID) [PMID 33961781].
RRP12 interacts with RPS6 (IntAct/BioGRID) [PMID 29568061, 33961781, 34079125]; RPS8 (BioGRID) [PMID 33961781]; RPS9 (BioGRID) [PMID 33961781]; RPSA (BioGRID) [PMID 33961781]; RPSA2 (BioGRID) [PMID 33961781]; RRP1B (IntAct) [PMID 20926688]; RRP36 (BioGRID) [PMID 26344197]; RRP8 (IntAct/BioGRID) [PMID 28514442, 33961781]; RSL1D1 (BioGRID) [PMID 26344197, 33961781]; SART3 (IntAct/BioGRID) [PMID 28514442]; SCARNA22 (BioGRID) [PMID 22751105]; SCN3B (IntAct/BioGRID) [PMID 28514442]; SEC61B (BioGRID) [PMID 34079125]; SERBP1 (BioGRID) [PMID 28695742]; SIRT6 (BioGRID) [PMID 34244565]; SIRT7 (BioGRID) [PMID 22586326]; SLC15A3 (IntAct/BioGRID) [PMID 30833792]; SLFN11 (BioGRID) [PMID 33536335]; SLX9 (BioGRID) [PMID 34780483, 35271311]; SMG7 (BioGRID) [PMID 29395067]; SNCA (BioGRID) [PMID 36634849]; SNIP1 (BioGRID) [PMID 30404004]; SNRNP70 (BioGRID) [PMID 29802200]; SOX2 (IntAct/BioGRID) [PMID 35140242]; SRP14 (BioGRID) [PMID 33961781].
RRP12 interacts with SRP72 (BioGRID) [PMID 26344197]; SRPK2 (IntAct/BioGRID) [PMID 32707033]; SRSF3 (BioGRID) [PMID 33961781]; SRSF6 (BioGRID) [PMID 33961781]; SURF6 (BioGRID) [PMID 33961781]; SYK (IntAct/BioGRID) [PMID 32707033]; TARBP2 (BioGRID) [PMID 24778252]; TFAM (BioGRID) [PMID 24981860]; TGOLN2 (IntAct/BioGRID) [PMID 29568061, 35696571]; TIPARP (BioGRID) [PMID 35439318]; TLX1 (IntAct/BioGRID) [PMID 35140242]; TLX2 (IntAct/BioGRID) [PMID 35140242]; TMEM74 (BioGRID) [PMID 33961781]; TNFRSF13B (IntAct/BioGRID) [PMID 28514442]; TNFRSF1A (IntAct/BioGRID) [PMID 28514442, 33961781]; TNFRSF1B (BioGRID) [PMID 33961781]; TOP3B (BioGRID) [PMID 35748872]; TPR (BioGRID) [PMID 26344197]; TPTE (IntAct/BioGRID) [PMID 28330616]; TRIM31 (BioGRID) [PMID 34650049]; TRIM67 (BioGRID) [PMID 36215168]; TSR1 (IntAct/BioGRID) [PMID 26344197, 28514442, 33961781, 35271311]; UFL1 (BioGRID) [PMID 32807901]; VCP (BioGRID) [PMID 23383273]; VIRMA (BioGRID) [PMID 29507755].
RRP12 interacts with WDR46 (BioGRID) [PMID 24981860]; WDR5B (IntAct/BioGRID) [PMID 28514442]; WDR76 (BioGRID) [PMID 27248496, 31353912]; WWP2 (BioGRID) [PMID 31048545]; YBX2 (BioGRID) [PMID 33961781]; ZBTB2 (BioGRID) [PMID 33301849]; ZC3H18 (BioGRID) [PMID 29298432]; ZNF324B (IntAct/BioGRID) [PMID 28514442, 33961781]; ZNF330 (BioGRID) [PMID 34079125]; ZNF346 (BioGRID) [PMID 33961781]; ZNF467 (BioGRID) [PMID 33961781]; ZNF668 (BioGRID) [PMID 33961781]; ZNF746 (BioGRID) [PMID 25315684]; ZRANB1 (BioGRID) [PMID 35944360].